GO term: establishment of sister chromatid cohesion
Species: Caenorhabditis elegans
Database: Gene Ontology annotations
Description: The process in which the sister chromatids of a replicated chromosome become associated with each other during S phase.
Identifier: GO:0034085
Parent terms: is a cell cycle process; part of sister chromatid cohesion
Child terms with annotated genes: establishment of mitotic sister chromatid cohesion (5); establishment of meiotic sister chromatid cohesion (1)
Aspect: biological process
Evidence codes: IBA biological aspect of ancestor

Genes annotated directly (1):
- chl-1 (ATP-dependent DNA helicase chl-1): involved in, IBA

Further genes annotated to more specific terms (6):
- scc-2 (Nipped-B-like protein scc-2)
- scc-1 (Sister chromatid cohesion protein 1)
- him-1 (Structural maintenance of chromosomes protein 1)
- lab-1 (Long arms of the bivalent protein 1)
- scc-3 (Cohesin subunit scc-3)
- smc-3 (Structural maintenance of chromosomes protein 3)
